# INTAC complex

Organism: Mus musculus
Source: Gene Ontology annotations
Aspect: cellular component
Evidence codes: IBA biological aspect of ancestor; IEA electronic annotation; ISO sequence orthology; ISS sequence or structural similarity

A protein complex containing Integrator and protein phosphatase 2A core enzyme (PP2A-AC) that stably associates with the C-terminus of RNA polymerase II and promotes premature RNA polymerase II transcription termination.

Genes annotated directly (4):
- Ints1 (integrator complex subunit 1): part of, ISS; ISO
- Ints2 (integrator complex subunit 2): part of, ISS; ISO
- Ints7 (integrator complex subunit 7): part of, ISS; IBA; ISO
- Ppp2r1a (protein phosphatase 2, regulatory subunit A, alpha): part of, ISO

Genes annotated directly: part of, ISS; IEA; ISO (13):
Ints10, Ints11, Ints12, Ints13, Ints14, Ints15, Ints3, Ints4, Ints5, Ints6, Ints8, Ints9, Ppp2ca

Identifier: GO:0160232
Synonyms: integrator-PP2A complex
Parent terms: is a nuclear protein-containing complex
